Organism: Homo sapiens
Source: Probes & Drugs

Targets (6):
- CDK1 (cyclin dependent kinase 1): biochemical pActivity 5.64
- MYLK3 (myosin light chain kinase 3): inhibitor; biochemical pActivity 6.2
- CDK2 (cyclin dependent kinase 2): biochemical pActivity 6.44
- FLT3 (fms related receptor tyrosine kinase 3): inhibitor; biochemical pActivity 6.28
- TNIK (TRAF2 and NCK interacting kinase): inhibitor; biochemical pActivity 5.65
- KIT (KIT proto-oncogene, receptor tyrosine kinase): inhibitor

Compound: GW335962X
